Organism: Bos taurus
Source: Gene Ontology annotations
Aspect: biological process
Evidence codes: IEA electronic annotation

Genes annotated directly (2):
- CHRD (chordin): involved in, IEA
- SMO (smoothened, frizzled class receptor): involved in, IEA

Further genes annotated to more specific terms (1):
- ASCL1 (achaete-scute family bHLH transcription factor 1)

GO term: spinal cord dorsal/ventral patterning
The process that regulates the coordinated growth and differentiation that establishes the non-random dorsal-ventral spatial arrangement of the spinal cord.
Identifier: GO:0021513
Synonyms: spinal cord dorsal-ventral patterning; spinal cord dorsoventral patterning
Parent terms: is a dorsal/ventral pattern formation; part of spinal cord patterning
Child terms with annotated genes: ventral spinal cord interneuron fate commitment (1)
